microRNA set: SAMD12
Species: Homo sapiens
Database: miEAA, NPInter mature

microRNAs (8):
- hsa-miR-1271-5p
- hsa-miR-1298-5p
- hsa-miR-132-3p
- hsa-miR-144-3p
- hsa-miR-204-5p
- hsa-miR-211-5p
- hsa-miR-212-3p
- hsa-miR-96-3p
